# PD-0173956

Organism: Homo sapiens
Source: Probes & Drugs

Targets (8):
- ABL1 (ABL proto-oncogene 1, non-receptor tyrosine kinase): biochemical pActivity 7.68
- EGFR (epidermal growth factor receptor): biochemical pActivity 6.42
- FGFR1 (fibroblast growth factor receptor 1): biochemical pActivity 6.03
- KIT (KIT proto-oncogene, receptor tyrosine kinase): biochemical pActivity 6.54
- MAPK14 (mitogen-activated protein kinase 14): biochemical pActivity 7.3
- PDGFRA (platelet derived growth factor receptor alpha): biochemical pActivity 6.62
- PDGFRB (platelet derived growth factor receptor beta): biochemical pActivity 6.62
- SRC (SRC proto-oncogene, non-receptor tyrosine kinase): biochemical pActivity 6.61
